Organism: Homo sapiens
Source: Enrichr library Rummagene signatures
Set type: gene sets mined from supplementary tables of open-access papers
Resource: https://rummagene.com/

Labelled down (390):
ANK1, MAP4K3, POMT1, LIFR, ZEB1, CCDC146, NEK1, MAGI2, GON4L, RERE, MED13L, PHF20L1, OSBPL9, KLHL8, KDM1A, QRICH2, CPLANE1, SSR1, SPEN, FAM193B, SOBP, HDAC5, ERCC6, TAX1BP1, HOOK3,
REPS2, FOCAD, PLEKHA5, EIF4B, LDLRAD3, RNF111, PUM1, YY1AP1, POU2F1, AATF, MEIS3P1, SGIP1, NUFIP2, CSRNP2, BCAS3, KANSL1L, TRAPPC6B, FYN, NRG1, MTA3, SPAG9, FAF1, BBS9, TBCD, WDR41,
FCHO2, RTN4, ZSWIM5, RAB3IP, MAPK1, CCDC90B, TRRAP, CCDC126, TASOR, LEPROTL1, SDF4, ERC1, KCNMA1, SLC9D1, LATS1, SH3RF1, KMT2E, ZNF362, SERGEF, ATP6V0A1, TRIT1, CENPS, TRIP12, RNF10, ALS2,
ELAVL2, TANK, SMARCC2, INTS2, ZNF880, ITSN2, TPST1, FTO, TTC7A, ZNF608, ASH2L, DLC1, ABCA5, FAM228B, REV1, MEIS3, HIPK3, ZNF236, TLN2, KIDINS220, CABYR, SH3GLB1, ZNF609, SLIT2, PRKAA1,
USP48, COMMD1, CCNYL1, PPP1R12A, CATSPERT, CDK5RAP2, CCNYL3, MAOA, SND1, GPBP1L1, CD99L2, CEP112, SLC25A26, AFDN, BRAP, ZNF800, TULP4, FBXL17, NFAT5, EFCAB11, EXOC6B, SP3, GPR137C, KLHL24, HECTD4,
BRINP3, ATXN2, ZDBF2, VPS13C, UGP2, VPS13D, ICA1L, GNAO1, SMARCAD1, ZNF652, TNRC6C, MED13, NCBP3, DMXL2, MIB1, CNOT4, ASAP1, PCNX2, SMARCA1, RLF, NRXN1, NPHP1, GCH1, TSHZ2, TRUB1,
FGD6, CDK8, ZBTB46, TP53BP1, PAN3, GLG1, RTN3, STXBP5L, TMEM132C, LMBRD1, PPIL4, KATNAL2, LPXN, KIF1B, NAPEPLD, RIC3, VMP1, SORBS2, PEX1, GNB1, TANC2, RABGAP1, AGAP1, PPP2R2B, CCNY,
BRD10, CFAP210, FBXO7, TMTC3, CDC42, TMTC1, APBB2, KLHDC10, AKAP12, RPS6KB1, CACNA1B, HERC1, ATP2B4, NAV3, NMRAL1, TRIM2, MIMS1, SYF2, DNAJC6, PITPNB, ZMYM4, CLOCK, DNAJC5, SMAD2, MAML3,
DPYSL2, KCNB2, BRAF, MAP3K4, KRABD5, LMTK2, UNC80, N4BP2L2, PRDM2, MED1, CENPS-CORT, MINDY3, HERPUD2, PLEKHM2, ENOX1, LPP, MBD5, PCMTD1, VAPA, SLC41A2, RNMT, RNF34, CHST15, RSRC2, SDK1,
LMBR1, ARL13B, CAMTA1, SEC22A, PI4KB, PTN, DENND5B, NUDC, TEX2, ELMOD2, MTOR, MCCC1, SCN8A, NUP133, RASA2, CNTN1, ZNF483, TTLL11, ZFAND6, NTNG1, CACNA2D3, EIF3A, SUCO, RGS7, FAM193A,
ACER2, SNX14, ZBTB10, WDPCP, NECTIN3, OTUD7B, SOX6, KATNAL1, TBCE, CLIP1, DNAI4, KHDRBS1, BROX, SLC8A1, ANKRD12, ATF2, WDR7, LPAR1, GOLM2, UBE3C, DHX16, BBX, ZNF398, ARID1A, AUTS2,
ABCA3, STK40, ARGLU1, SYT14, STK39, SLC15A4, DEGS1, NEDD4L, DZIP3, PCLO, CDYL2, CREBRF, RAB2A, AKAP6, FAIM, SANBR, STOX2, SLC45A4, FAM13B, FBXL13, ITGA8, ZC3H6, TBC1D14, MYT1L, CNOT2,
MID2, NRXN2, ARHGAP12, GLI3, TRA2A, ZCRB1, KCNB1, FBXL5, HP1BP3, DCLK2, ITM2B, ZC3H13, TTLL5, MAP7, MGA, AKAP11, SORCS1, PTPRA, R3HDM2, PPIG, SOCS7, EDIL3, RGS5, MAP2, NUP35,
RB1, CCDC30, CCDC7, AMN1, MDGA1, AHI1, RBM45, SLC38A6, UBR2, MYO5A, PARP12, TMCC1, EIF4G3, ZFYVE27, ZNF407, MAPT, NCOA6, TUSC3, YTHDF3, CCNYL2, SP140L, MTSS1, RBM41, KCNH7, IQGAP1,
OMA1, MBOAT2, KHDC4, PAK3, PSMB1, KIAA0319L, MARCHF6, RPTOR, DENND2A, MNT, CDK17, TMEM50A, CDKAL1, MEIS3P2, LINS1, RNF19B, TMEM116, TMTC2, LZIC, DNAJC16, PLXNC1, ILRUN, BCLAF3, SLC18A2, CCSER2,
RIMS2, FAM120B, FER, LIN28B, EPS15, PSMD5, ATP11B, SP140, SLC39A6, ZDHHC20, LRRC4C, TOM1L1, OAT, TTBK2, RALGPS1

Gene list: PMC10319804-41467 2023 38747 MOESM6 ESM.xlsx-MNA Circs Down-Gene Name
Study: PMC10319804
